Organism: Homo sapiens
Source: miEAA, miRWalk GO mature

microRNAs (6):
hsa-let-7d, hsa-miR-153-3p, hsa-miR-26b-5p, hsa-miR-335-5p, hsa-miR-7-5p, hsa-miR-96-5p

microRNA set: GO0014059 regulation of dopamine secretion
